Organism: Drosophila melanogaster
Source: FlyBase phenotype annotations (phenotypic class, or the anatomical structure affected)

Genes whose perturbation gives this phenotype (2):
- Nrg (Neuroglian): Nrg<l4> PMID:16213218
- Vha44 (Vacuolar H[+] ATPase 44kD subunit): Vha44<k05440> (larval stage, somatic clone) PMID:32754202

Phenotype: cell cortex
